1-phosphatidyl-1D-myo-inositol 3,5-bisphosphate metabolic process
Macaca mulatta, Gene Ontology annotations

The chemical reactions and pathways involving 1-phosphatidyl-1D-myo-inositol 3,5-bisphosphate.

Identifier: GO:1903100
Synonyms: 1-phosphatidyl-1D-myo-inositol 3,5-bisphosphate metabolism
Parent terms: is a glycerophospholipid metabolic process
Aspect: biological process
Evidence codes: IBA biological aspect of ancestor; IEA electronic annotation

Genes annotated directly (3):
- PIKFYVE (phosphoinositide kinase, FYVE-type zinc finger containing): involved in, IEA; IBA
- VAC14 (VAC14 component of PIKFYVE complex): involved in, IEA
- FIG4 (FIG4 phosphoinositide 5-phosphatase): involved in, IEA
